GO term: intermediate filament binding
Species: Gallus gallus
Database: Gene Ontology annotations
Description: Binding to an intermediate filament, a distinct elongated structure, characteristically 10 nm in diameter, that occurs in the cytoplasm of higher eukaryotic cells. Intermediate filaments form a fibrous system, composed of chemically heterogeneous subunits and involved in mechanically integrating the various components of the cytoplasmic space.
Identifier: GO:0019215
Parent terms: is a binding
Child terms with annotated genes: keratin filament binding (4)
Aspect: molecular function
Evidence codes: IBA biological aspect of ancestor; IEA electronic annotation

Genes annotated directly (4):
- SYNM (synemin): enables, IBA; IEA
- NES (nestin): enables, IEA
- LOC121109863 (microtubule-actin cross-linking factor 1-like): enables, IEA
- PKP2 (plakophilin 2): enables, IEA

Further genes annotated to more specific terms (3):
SACK1H, SIRT1, VIM
